Gene list: RETICULOCYTE LARGE
Species: Homo sapiens
Database: SignatureDB (Staudt laboratory)

Genes (100):
ACTB, ADIPOR1, ALAS2, ATP5F1E, ATP6V0C, BCL2L1, BLVRB, BNIP3L, BPGM, BSG, BTF3, R3HDM4, MIMS2, CA1, CAT, CCNDBP1, YBX3, DCAF12, E2F2, EIF1, EIF2AK1, EPB41, EPB42, DMTN, VCF1, TENT5C, FBXO7, FBXO9, FECH, FOXO3, FTH1, FTH1P5, FTL, GABARAP, GABARAPL2, GLRX5, GLUL, GNAS, GPX1, GSPT1, GUK1, GYPB, GYPC, HBA1, HBB, HBD, HBG2, HBM, HEMGN, JUND, KRT1, LGALS3, MAP2K3, MARCHF8, MKRN1, MPP1, MXI1, MYL4, MYL6, NCOA4, OAZ1, PABPC1, PCBP2, PCGF5, PIP4K2A, PITHD1, STMP1, PPM1A, PRDX2, PRDX6, RAB2B, RIOK3, RNF10, RPL21, RPL30, RPL38, RPL41, RPL7, RPS11, RPS12, RPS24, SELENBP1, SERF2, SESN3, SKP1, SLC25A37, SLC25A39, SLC4A1, SNCA, SNX3, STRADB, TPT1, UBA52, UBB, UBC, UBE2H, UCP2, YBX1, YOD1, YPEL3
